Organism: Homo sapiens
Source: Probes & Drugs

Targets (5):
- SSTR1 (somatostatin receptor 1): biochemical pActivity 8.0
- SSTR2 (somatostatin receptor 2): biochemical pActivity 7.8
- SSTR3 (somatostatin receptor 3): biochemical pActivity 8.1
- SSTR4 (somatostatin receptor 4): biochemical pActivity 9.3
- SSTR5 (somatostatin receptor 5): biochemical pActivity 8.32

Compound: Des-AA1,2,5-[D-Trp8,Tyr11]SRIF
